# GATA1-related cytopenia

Organism: Homo sapiens
Source: GenCC gene-disease validity submissions

Genes (1):
- GATA1 (GATA binding protein 1): definitive (x-linked, ClinGen) PMID:8901585 PMID:9230307

Identifier: MONDO:0100089
